Factor: HNRNPH1 (heterogeneous nuclear ribonucleoprotein H1)
Species: Homo sapiens
Database: ChIP-Atlas target genes
Method: ChIP-seq peaks within 1 kb of the transcription start site, averaged over public experiments; at most 1,000 genes are listed

Genes ranked by mean peak score (1000):
GPR137, BAD, SLC39A10, NUDT3, MTRNR2L2, MTRNR2L8, DAGLA, STRBP, EPC2, SEPTIN7, DICER1, MTRNR2L9, ALDH18A1, HEXIM1, RGPD2, RGPD1, ZNF425, ZNF398, HNRNPA2B1, CBX3, TOB2, ARL6IP1, ADARB1, SLC25A25, NAIF1,
WDTC1, DDIT4, DDX17, MSMO1, EIF4G2, HAPSTR1, CSKMT, C11orf98, MTRNR2L10, NUP62, IL4I1, ATF5, H3C15, H3C14, H2AC19, H2AC18, GSK3B, MYLIP, FLOT1, MTRNR2L6, UBB, TRNP1, MTRNR2L1, BPIFB2, XPO7,
STXBP4, COX11, TOX4, RAB2B, SLC38A2, KAT6A, H1-2, PPIA, RTKN, RND1, HMGA1, ACTN4, H2BC5, H1-4, PFN2, DNAJB4, TRAF7, RSF1, AAMDC, VPS33A, PMS1, ORMDL1, EFHC1, MRPS33, EIF1,
POLR1B, GABARAP, PRMT1, ARFGEF2, TAF4, TFRC, KMT2E, ETV4, HNRNPA3, ATP1A1, THAP5, DNAJB9, HSP90AB1, ERRFI1, PIM3, EDC4, TAOK1, TUBE1, FAM229B, PRPF40A, ARL6IP6, RUMY3, CCDC137, MMAA, KAT5,
TUBA1C, ARID2, DNAJB1, DDX42, CCDC47, ZIM2, PEG3, SRGAP2B, RUMY4, THNSL1, C12orf57, RAB3GAP2, ACTB, FBXW2, TPD52L2, SETD5, HEXIM2, UTP4, DERPC, CHTF8, DHX34, TUBB, SLC16A10, ICE2, EPHA2,
ID1, SRGAP2, RUMY1, ARL15, ZCWPW1, MEPCE, H4C3, H1-0, RPGRIP1L, FTO, OSR2, TRAPPC3, MAP7D1, SDR39U1, LIMS1, RPS6, NRL, SRGAP2C, RUMY2, TMEM123, RIOK1, CAGE1, EIF4A2, KLHL27, PTPN2,
URM1, EIF4A1, ANKRD17, VEGFA, MTRNR2L3, GRIPAP1, TAOK2, DHODH, MRPS18B, PPP1R8, SF3B1, IMP3, UGDH, MANBAL, FYRD1, RABEPK, TTC17, SCRIB, NDE1, MARF1, PARL, CNDP2, ALDH3A2, UBE2S, INTS13,
FGFR1OP2, WDR59, NELFB, NLRX1, STAMBP, MAP3K1, DHRS3, GSPT1, ADAT1, MMUT, CENPQ, EIF2S2, WSB2, EPS8, RBCK1, LRP6, APOB, TDP2, INTS6, DCAF7, ACOT13, MLLT10, CYCS, WBP1L, ZC3H6,
AKIRIN2, LAMTOR4, L3HYPDH, JKAMP, DDX1, ABCC6, NXT1, TAF1D, BKGD, FAM135A, ZNF574, ACYP2, STAT3, NAA80, HYAL3, AGFG2, EEF1A1, SRSF2, MFSD11, SH3D19, NABP1, SUMO1, FN1, EXT1, BCL2L2-PABPN1,
BCL2L2, NUCLEOLIN, ZNF584, RBSN, NGRN, DAXX, LAMTOR5, IFT88, BTBD10, TMEM186, PMM2, FAM149B1, ECD, PPP1R35, PRR7, SEC63, KHDC4, ARL4D, STK35, H2BC4, H2AC6, STMN1, KBTBD3, AASDHPPT, KRABD2,
NEDD9, GET3, DVL2, PIK3R3, BRPF3, MBD1, HNMT, H4C2, FNTA, DARS1, WDR55, COX10, UGP2, FBRS, SIRT4, SNX15, SMUG1, RPS19, NSMCE1, ATXN2, ZC3H10, CLIC4, SEC23A, NUS1, NPM1,
GPN1, CCDC121, SLC24A1, NAGK, INTS14, FZD9, POMP, LANCL1, CPS1, MRPL40, HIRA, ZNF786, DDX19B, AARS1, ZNF286A, USP53, AFF1, THAP1, MAPRE1, THRAP3, MTIF2, PRKAR1A, STK4, ATF6B, TOB1,
VIRMA, NUCKS1, DDAH2, SYNCRIP, CHMP4A, PPP3R1, TSLIG3A, CRB1, SMURF2, ATP11A, ZNF607, TP53INP1, SPTY2D1, CHMP3, ATXN1L, RIT1, NEU1, MAZ, TNFRSF21, WASF2, EBAG9, STX16, ZNF561, NBPF1, JRKL,
CCDC82, RPS27L, SUPT3H, LDB1, CREBL2, SOX9, MYC, TRIB3, WASHC4, FDFT1, SLC16A3, VPS4B, THOC5, ZNF572, GMPPA, MOB1A, TOP3B, SP5, BAMBI, SIVA1, MARCHF7, HERC1, BLOC1S5, UBA52, TSG101,
CIRBP, AKAP8, USP49, C14orf119, ACIN1, ZNF565, ZNF146, MPV17, WDR48, SCN11A, MBIP, SNRPB, RAB1A, FOSL1, ZRANB2, SRSF1, TSPYL1, DSE, ATAT1, ZNF236, SLC25A10, PLOD2, MTOR, ABI1, PSMD4,
PUS10, PEX13, OSBPL9, MATR3, FUBP3, INSIG2, SNAP47, CALM1, WBP4, ELF1, CD68, PLS1, VCPIP1, C8orf44-SGK3, PPP6R3, PTPN4, H4C12, DR1, PEX6, RIC8B, BMP2K, YY1AP1, SPOPL, DAP3, ANAPC5,
ADNP, YTHDC1, HMGN2, FSCN1, TFB1M, MERTK, DNAJC25-GNG10, DNAJC25, CHD8, PTP4A1, PKIG, RXFP4, UQCRC2, POLDIP3, KPNB1, PARP2, DCP1B, PCK2, TVP23B, HNF4A, ZSCAN20, DDX3X, RFX3, CAP2, SMDT1,
AFTPH, ZMYND8, SCAMP3, PPIG, MIER1, ETFB, DNAI4, SPATC1L, OXSR1, UBE2Z, MORC2, NRAS, LRIG2, ABCF3, ZKSCAN2, SMIM15, CFB, SERPINA1, ADSS1, KCTD5, MRPL20, TGFBR1, PBRM1, NDUFA10, HYOU1,
GNL3, PTMA, ATE1, PCNP, PARS2, MDM2, TOP1, OLA1, GADD45A, TEN1, NDUFS6, ACOX1, POLR2J3, PLK2, JUND, RBM34, CAPRIN2, TCP1, MRPL18, CITED2, CCT5, C16orf95, ATPSCKMT, ZBTB4, THAP7,
POLR2A, H4C5, UBQLN1, NIPSNAP1, USP27X, CBLB, SIRT5, CWC22, SENP1, RBM7, PFKM, C11orf71, ZNF507, PCCA, INTS12, IDNK, GSTCD, ING1, ATP6V1C1, METTL21A, GTPBP8, WDR1, RABGEF1, CAMK2N1, USPL1,
HMGB1, ARL14EP, ARF3, ACADM, GTF2I, AP1G2, PUM1, HMCES, NDUFAF1, CALM2, PDCD4, VPS9D1, PBX2, ATF4, SNTB1, TBC1D22A, AGPAT1, MOB4, DYRK3, PA2G4, HSP90B1, H4C11, BAG2, SLC50A1, VPS13B,
USP40, DMAP1, SCFD1, HEXB, CCNL1, REV3L, PPFIBP1, HIBCH, THAP6, TNFSF14, ROCK2, MRPS23, AJUBA, CZIB, ASXL1, TGOLN2, FUS, WDR4, METTL13, CLTC, HNRNPLL, FUBP1, PGAM1, NUF2, ZNF76,
XBP1, WDR27, VWA7, PDF, C6orf120, SQLE, HYCC1, THOC6, HCFC1R1, SEPTIN5, SDF2L1, MED10, ZNF384, TMEM218, NUP188, DOLK, PANK1, ZNF787, SMARCC1, DDX18, PRPSAP1, DLAT, ADAM17, VPS25, HCFC2,
GLT8D2, NUP160, CRLS1, TUBA1B, TRIP4, ZNF852, LZTR1, PLXNB1, ST20-MTHFS, PPP1R12A, COBLL1, MSX1, IMMP2L, RTF2, NUP54, EPM2A, BRMS1L, GAPDH, CTBS, CENPW, MED23, RBMXL1, KYAT3, TTPAL, SLC11A2,
RIPK2, NCSTN, EPN1, COPA, CA5A, MED4, HBP1, CANX, TNFRSF6B, SH3BP5L, PDE7A, FLOT2, ZFC3H1, XPO6, VEZF1, TSN, THAP2, ZBTB20, TMEM94, PARG, ZNF219, ZNF248, FASTKD1, MPZL3, FAM53C,
CDC25C, USP32, FAN1, EIF5, ACY1, CCDC12, SMARCD2, HSPA4, HMGCS1, KPNA4, AHSG, RNF34, DMXL1, ZFP36L1, POLG2, IARS1, ITGB5, CFL1, SREK1, MSH4, TEX10, SACM1L, BCLAF1, NDUFB2, TATDN3,
NSL1, STT3B, MRPL10, LRRC46, HLF, PSMD12, TRMT1L, SWT1, UBE2R2, TXNDC12, SEC23B, RPAP2, GLMN, BTF3L4, NDUFAF3, MBD2, FOXO3B, DALRD3, PSMC5, PIP5KL1, FTSJ3, CDK13, TTC5, ZFYVE16, TMEM267,
NDUFV3, CCDC38, AMDHD1, RAB5B, UBE2D3, TUBG2, RALBP1, IFRD1, DYNC2I2, CISD2, ZNF397, STYX, NEURL2, CTSA, STX7, CCNG2, PSMG4, SEPTIN2, HDLBP, AGPAT2, OSBPL11, FNIP1, ODC1, CEP43, SEC22C,
NKTR, TRIM39, TACO1, SUPT16H, PNRC1, PCBP2, FAM3C, ANKRD10, ZBTB35, REL, LUC7L2, H2AX, DNAJC27, CCDC15, RC3H2, CTNNBIP1, ALDH16A1, ZNF691, MAGED2, NUBP1, FOXA2, UNC50, SLC25A6, PPDPF, NHLRC2,
MED15, KDM3A, DCLRE1A, COA5, CAPN15, ZFYVE19, SLC19A2, EP300, DNAJC17, SOCS5, NAA50, MEGF8, ATP6V1A, AP3S1, SPAG16, MYNN, ARHGAP21, ADM, RLF, ELOC, RPL38, PTPN1, HEATR5B, GPATCH11, ZNF684,
XRCC5, PPP4R2, NSD3, ZNF337, NDUFAF5, ESF1, TBCK, OGA, AIMP1, WASHC2C, EEF1AKMT1, AKAP11, TM7SF2, ZMPSTE24, RAB10, IBA57, DIPK2A, ATL2, ARHGAP12, SRM, PSME3, PALB2, MTA2, KRIT1, IPO4,
FBXO30, DCTN5, ARSD, ANKIB1, ALDOA, RPL18A, MRPS21, H3-3B, FNDC3B, HECTD1, DLD, BCKDHB, MAT2B, GTF2H5, GET4, ZNF292, PRRC2B, PLEKHA3, MTRF1L, ZNF629, CNTROB, REXO4, RELL2, PPP1CC, HDAC3,
ZNF281, PIK3C2A, IRF2BP2, GXYLT1, TTI1, RPS7, RPRD1B, PRKRA, PJVK, PABPN1, MAVS, SERPINA10, LCK, ITPR2, ITGB1, CXADR, CFAP410, TVP23C, TAX1BP1, SKIDA1, MRPL33, H4C8, FAM76B, DDX39A, CEP57,
WDR45, SLC25A21, HSP90AA1, DCTN1, CTDSP1, SMPD4, MZT2B, DNAJC28, CCNT2, POLR3E, INO80C, HOXD1, FBXW11, CAPN7, TCAIM, TAB1, NCAPG, MSANTD4, JAG1, ALG6, ACSS3, ZFAND3, PPP1R3D, KCTD2, FAM217B,
ATP5PD, SRSF3, PRICKLE4, PLD3, GOLGA8B, FRS3, C19orf47, USP16, NSRP1, LMF1, GGNBP2, E2F6, DHRS4, CEP78, ZNF180, TBC1D8B, STARD9, PKN2, MORF4L1, ATF7-NPFF, ATF7, SELENOI, SAMM50, OPA3, NOMO3,
NOMO1, LTV1, ERMP1, CLPX, ADGRF3, TDG, PEX3, C6orf136, ADAT2, ZNF24, WDR36, RIPK1, NMD3, LONP2, BZW1, ABCC11, TTC4, DYNLT2, RNF6, ERMARD, EIPR1, ARFGAP2, VPS28, SYCE2, SPTLC2,
POLD2, PIM2, PAXBP1, NGEF, EXOC6B, DMAC1, TULP3, TMEM229B, RAB33B, PLEKHH1, MRPL44, ISOC1, DNAJC13, ARRB1, RBL1, PTRHD1, NSUN6, NOP58, NAA30, MYO1B, MIA2, MCM7, KIAA0232, FERMT2, CENPO,
CCT7, PEX39, ARL5B, ADAR, TP53I3, SMARCE1, NUP214, AMZ2, ZZEF1, ZCCHC9, TLCD2, TBC1D5, PTPN12, PRRC2A, P3H1, IFNGR1, CYB5D2, ZNF391, VSIG10L, UBE2B, TM9SF3, RIOK2, PDHX, NDUFA9, EHBP1,
CDKL3, APIP, AMN, AKAP3, UBN1, PHGDH, GLYR1, FOCAD, EPB41L5, TJAP1, PRKAB1, MOV10, EXOSC6, DCAF12, DAD1, BAZ2B, B3GALT4, ZNF16, RPL31, PEX2, GJB1, CDK5RAP1, WFDC3, LRRC8B, HNRNPL,
DNTTIP1, COX20, WDR89, TXNIP, TRMT2A, SNX11, RANBP1, MLXIPL, FRA10AC1, ZNF768, WNK4, TCF12, SLC30A6, SLC22A4, S100A16, RPL35, LMBR1, BMP4, ARPC5L, TRMT11, TRAF4, TNFAIP8, TMED4, TIMMDC1, SLC25A17
